Organism: Saccharomyces cerevisiae
Source: YeastCyc, ConsensusPathDB

Genes (1):
- COX10 (protoheme IX farnesyltransferase)

Pathway: heme a biosynthesis
